Ovol1 (ovo like zinc finger 1)
Mus musculus, ChIP-Atlas target genes

Method: ChIP-seq peaks within 1 kb of the transcription start site, averaged over public experiments; at most 1,000 genes are listed

Genes ranked by mean peak score (243):
Calm2, Zfp689, Sec62, Pdzd8, Katnal1, Nectin3, Fndc3a, Arl4a, Fkbp5, Smyd5, Cbll1, Fxr1, Cct4, Gk5, Atf2, Zfp566, Hsf2, Stxbp1, Sav1, B9d2, Wee1, Nbea, Myl4, Cdc27, Elf2,
Ppat, Paics, Pts, Srsf10, Gm11837, Pin1, Pibf1, Dis3, Diablo, Sfxn3, Ccdc107, Pogz, Pkdcc, Dcaf7, Snai2, Lix1l, Klhl24, Raver1, Cerk, Etv5, Meiob, Ireb2, Slc16a1, Zfp608, Matr3,
Vcf1, Mtnap1, Ybx1, Bmi1, Zfp367, Snx32, Iqgap2, Gtse1, Coq7, Fam193a, Pds5b, Mta1, Tmem208, Fbxl9, Celf1, Pip4k2b, Tceanc, Uhrf2, Ppp1r35, Emsy, Rps10, Mecp2, Ttc7b, Slc44a2, Stk16,
Glb1l, Zfp592, Dhx36, Smad2, Zfp787, Rassf3, Nmnat1, Lzic, Large1, Msrb3, Stag1, Dennd5a, Rnf19a, Vim, Cpeb1, Zeb2, Parp11, Gclm, Sarnp, Ormdl2, Asmt, Mbtps1, Usp42, Saxo6, Ppp4r3b,
Cyld, Gm13889, B230219D22Rik, Dmwd, Zdhhc17, Sox11, Tbc1d32, Impa1, Opa1, Zfp568, Snx25, Dhcr24, Prkacb, Phip, Ccl27a, Ap5b1, Gkap1, Prrc2a, Phc2, Cyrib, Cops8, Actl10, Pmp22, Gchfr, Capns1,
Arpc1b, Ppp1r3f, Nars2, Ap1m1, Sowahc, Septin10, Fbxo43, Srp72, Maz, Usp31, Tmem126a, Nop9, Mtmr2, Dhrs1, Atg16l2, Sdccag8, Cep170, Add3, Ywhah, Mapk1ip1l, Cfl1, Npr2, Uspl1, Phf1, Rbm12b1,
Mri1, Morf4l1, Kctd1, Tbc1d15, Scoc, Zscan2, Gpn3, Fam216a, Sod1, Snx17, Eif2b4, Zfp382, Xpr1, Dst, Tmem258, Nemp1, Fen1, Dgcr6, Uimc1, Ttc9, Septin2, Hdlbp, Btaf1, Prune1, St6galnac6,
Qki, Ncam1, Trp53inp1, Tbp, Timm9, 2700049A03Rik, Ttc28, Aldh18a1, Tgds, Styxl1, Mdh2, Rb1, Creg2, Zeb1, Caprin1, Cat, Sgms1, Mageb3, Hic1, Eloa, Ctdspl2, Lrrc8a, Ilkap, Atp13a1, Nfatc2,
Nf1, Tlcd5, Cers2, Anxa9, Srsf1, St3gal2, Zfp189, Slc7a6, Mrpl50, Git2, Slc29a1, Dut, Twf1, Slc35a4, Apbb3, Pus10, Lifr, Lca5l, Nagk, P3h1, Kctd7, AU022252, Hnrnpr, Gjc1, Rab33b,
Mtpn, Msl2, Dpp8, Cntln, Atad1, Tubb5, U2af1, Ankrd28, Sf3a2, Plekhj1, Fryl, Cbx1, Lsm1, Bag4, Ddx50, Asb1, Myc, Loricrin
